outer mitochondrial membrane protein complex
Macaca mulatta, Gene Ontology annotations

Any protein complex that is part of the outer mitochondrial membrane.

Identifier: GO:0098799
Parent terms: is a membrane protein complex; is a mitochondrial protein-containing complex; part of mitochondrial outer membrane
Child terms with annotated genes: mitochondrial outer membrane translocase complex (17)
Aspect: cellular component
Evidence codes: IEA electronic annotation

Genes annotated directly (1):
- MFN1 (mitofusin 1): part of, IEA

Further genes annotated to more specific terms (17):
- A0A5F7ZBG3
- A0A5F8A0I8
- H9H2V1
- LOC717595 (metaxin-1)
- MTX2 (metaxin 2)
- MTX3 (metaxin 3)
- MUL1 (mitochondrial E3 ubiquitin protein ligase 1)
- SAMM50 (SAMM50 sorting and assembly machinery component)
- TOMM20 (translocase of outer mitochondrial membrane 20)
- TOMM20L (translocase of outer mitochondrial membrane 20 like)
- TOMM22 (translocase of outer mitochondrial membrane 22)
- TOMM40 (translocase of outer mitochondrial membrane 40)
- TOMM40L (translocase of outer mitochondrial membrane 40 like)
- TOMM5 (translocase of outer mitochondrial membrane 5)
- TOMM6 (translocase of outer mitochondrial membrane 6)
- TOMM7 (translocase of outer mitochondrial membrane 7)
- TRABD (TraB domain containing)
